microRNA set: Corticotropin-releasing hormone signaling pathway
Species: Homo sapiens
Database: miEAA, miRPathDB WikiPathways mature

microRNAs (84):
hsa-miR-3134 hsa-miR-891a-5p hsa-miR-6747-5p hsa-miR-3936 hsa-miR-7154-5p hsa-miR-4741 hsa-miR-3162-3p hsa-miR-6777-5p hsa-miR-550a-3p hsa-miR-133a-3p hsa-miR-6859-3p hsa-miR-4515 hsa-miR-520f-5p hsa-miR-6077 hsa-miR-19a-3p hsa-miR-8072 hsa-miR-6883-3p hsa-miR-200b-3p hsa-miR-429 hsa-miR-422a hsa-miR-34c-5p hsa-miR-4261 hsa-miR-369-3p hsa-miR-378d hsa-miR-184
hsa-miR-199a-5p hsa-miR-409-5p hsa-miR-378i hsa-miR-6786-3p hsa-miR-3960 hsa-miR-143-3p hsa-miR-668-3p hsa-miR-433-3p hsa-miR-155-5p hsa-miR-4675 hsa-miR-4703-3p hsa-miR-4687-3p hsa-miR-642b-5p hsa-miR-181b-2-3p hsa-miR-381-3p hsa-miR-126-3p hsa-miR-199a-3p hsa-miR-29b-3p hsa-miR-106a-5p hsa-miR-138-5p hsa-miR-378f hsa-miR-378h hsa-miR-1268a hsa-miR-449a hsa-miR-543
hsa-miR-139-5p hsa-miR-200a-3p hsa-miR-494-3p hsa-miR-182-5p hsa-miR-708-5p hsa-miR-101-3p hsa-miR-224-5p hsa-miR-378b hsa-miR-206 hsa-miR-146a-5p hsa-miR-125a-5p hsa-miR-663a hsa-miR-9-3p hsa-miR-6816-3p hsa-miR-425-5p hsa-miR-378c hsa-miR-181a-5p hsa-miR-34a-3p hsa-miR-203a-3p hsa-miR-585-3p hsa-miR-378e hsa-miR-196b-5p hsa-miR-1268b hsa-miR-34a-5p hsa-miR-204-5p
hsa-miR-221-3p hsa-miR-33b-5p hsa-miR-378a-3p hsa-miR-133b hsa-miR-6755-5p hsa-miR-582-5p hsa-miR-200c-3p hsa-miR-7-5p hsa-miR-451a
